Phenotype: increased polyA ribonuclease processivity
Species: Schizosaccharomyces pombe
Database: PomBase single-locus phenotype annotations
Description: A molecular function phenotype in which the observed  ability of a polyA robonuclease to catalyze consecutive reactions without releasing the substrate (i.e. template) is abnormal.
Identifier: FYPO:0008058
Parent terms: is a abnormal enzyme processivity

Genes whose perturbation gives this phenotype (1):
- caf1 (CCR4-NOT core DEDD family RNase subunit Caf1): caf1-L128F (amino_acid_mutation, Not assayed or wild type, Other) PMID:19307292
